# EGF-domain serine glucosyltransferase activity

Organism: Homo sapiens
Source: Gene Ontology annotations
Aspect: molecular function
Evidence codes: EXP inferred from experiment; IEA electronic annotation

Catalysis of the reaction: UDP-alpha-D-glucose + [protein with EGF-like domain]-L-serine = UDP + [protein with EGF-like domain]-3-O-(beta-D-glucosyl)-L-serine.

Genes annotated directly (3):
- POGLUT1 (protein O-glucosyltransferase 1): enables, EXP PMID:21490058; EXP PMID:21949356; IEA
- POGLUT3 (protein O-glucosyltransferase 3): enables, EXP PMID:30127001; IEA
- POGLUT2 (protein O-glucosyltransferase 2): enables, EXP PMID:30127001; IEA

Identifier: GO:0140561
Parent terms: is a UDP-glucosyltransferase activity
